# positive regulation of cardiac muscle cell differentiation

Organism: Homo sapiens
Source: miEAA, miRPathDB GO Biological process mature

microRNAs (5):
- hsa-miR-199a-5p
- hsa-miR-133a-3p
- hsa-miR-491-5p
- hsa-miR-199a-3p
- hsa-miR-574-3p
